Organism: Homo sapiens
Source: DSigDB
Evidence: text mining of abstracts

Genes named with it (1):
- GJA1 (gap junction protein alpha 1): PMID 23418587, 20855598, 22476723, 22476723, 21615411

Compound: meclofenamate
